negative regulation of macrophage activation (GO:0043031)
Homo sapiens, miEAA, GO Annotations indirect mature

microRNAs (52):
hsa-miR-6817-3p, hsa-miR-630, hsa-miR-511-5p, hsa-miR-5691, hsa-miR-4768-5p, hsa-miR-3121-5p, hsa-miR-4753-3p, hsa-miR-7110-3p, hsa-miR-340-5p, hsa-miR-613, hsa-miR-7150, hsa-miR-4736, hsa-miR-3679-3p, hsa-miR-9-5p, hsa-miR-1224-3p, hsa-miR-6805-3p, hsa-miR-206, hsa-miR-182-5p, hsa-miR-936, hsa-miR-429, hsa-miR-4676-5p, hsa-miR-6858-3p, hsa-miR-6873-3p, hsa-miR-4753-5p, hsa-miR-575,
hsa-miR-532-3p, hsa-miR-1207-5p, hsa-miR-6722-3p, hsa-miR-4763-3p, hsa-miR-3194-5p, hsa-miR-3922-5p, hsa-miR-1260a, hsa-miR-24-3p, hsa-miR-1909-3p, hsa-miR-96-5p, hsa-miR-4659b-3p, hsa-miR-4688, hsa-miR-155-5p, hsa-miR-335-5p, hsa-miR-130b-5p, hsa-miR-6885-3p, hsa-miR-503-3p, hsa-miR-4659a-3p, hsa-miR-6743-5p, hsa-miR-1260b, hsa-miR-1271-5p, hsa-miR-6830-3p, hsa-miR-6833-3p, hsa-miR-18a-5p, hsa-miR-6875-3p,
hsa-miR-942-5p, hsa-miR-486-3p
